mitochondrial respirasome assembly
Gallus gallus, Gene Ontology annotations

The aggregation, arrangement and bonding together of respiratory enzyme complexes I, III and IV of the mitochondrial inner membrane to form a large supercomplex.

Identifier: GO:0097250
Synonyms: mitochondrial respiratory chain supercomplex assembly; mitochondrial respiratory supercomplex assembly
Parent terms: is a mitochondrion organization; is a mitochondrial respiratory chain complex assembly
Aspect: biological process
Evidence codes: IBA biological aspect of ancestor; IEA electronic annotation

Genes annotated directly (4):
- C20H20ORF24 (chromosome 20 open reading frame, human C20orf24): involved in, IEA
- STMP1 (short transmembrane mitochondrial protein 1): involved in, IEA
- HIGD2A (HIG1 hypoxia inducible domain family member 2A): involved in, IBA
- HIGD1C (HIG1 hypoxia inducible domain family member 1C): involved in, IBA
